# export

Organism: Homo sapiens
Source: Harmonizome dataset GeneRIF Biological Term Annotations
Set type: biological term
Association: gene-biological term associations from literature-supported statements describing functions of genes
Measurement: association by literature curation

Genes (411):
ABCA1, ABCA2, ABCA4, ABCB1, ABCB11, ABCB4, ABCC1, ABCC5, ABCG1, ABCG2, ACSL3, ADAR, ADI1, ADRA2B, ADRB2, AGFG1, AGTPBP1, AGTR2, AHCY, AHR, AICDA, AIRE, AKT1, AKT1S1, ALOX5,
ALYREF, AMBP, ANXA6, APBA3, APC, APEX1, APLP2, APOA1, APP, AR, ARFGEF1, ARFGEF2, ARHGAP32, ARRB1, ARRB2, ASAH1, ATF2, ATM, ATP1B2, ATP8A2, AVPR1B, AXIN1, BACH1, BAG6, BARD1,
BIRC5, BRCA1, BRCA2, BRD7, BSG, CALR, CAPG, CCM2, CCNA2, CCND1, CCR5, CD4, CDC25B, CDC50A, CDC6, CDH2, CDK2, CDKN1A, CDKN1B, CDKN2A, CEBPB, CETN2, CFTR, CHD3, CHTOP,
CIAPIN1, CIDEA, CIITA, CLCN1, CNOT1, CNOT4, CNOT6, CNOT7, CNOT8, CORO7, CPEB1, CPSF6, CPT2, CSF1, CSNK2B, CTNNB1, CTNND1, CTTN, CUL3, CXCL8, CYP7A1, DAXX, DDB2, DDX19B, DDX39A,
DDX39B, DDX3X, DEAF1, DERL1, DMPK, DOT1L, DR1, DRAP1, DUSP6, DVL2, E2F1, E2F4, E2F5, ECD, EEF1A1, EHD2, EIF4E, EIF4EBP3, EIF6, ELAVL1, ELAVL4, EPB41, ESR1, ETV6, FADD,
FBXO11, FGD1, FGF1, FLVCR1, FOLR1, FOXO1, FYTTD1, GAPDH, GBF1, GLE1, GOLGA4, GPN1, GSK3B, GSPT1, GSPT2, GTSE1, GYS1, HAMP, HAX1, HDAC1, HDAC4, HDAC5, HDAC6, HDAC7, HIF1A,
HJV, HLA-A, HLA-F, HMMR, HNF1A, HNRNPA1, HNRNPA2B1, HNRNPC, HNRNPL, HNRNPU, HOXA9, HSF1, HSPA8, HTT, IFNB1, IFNG, IGF2BP1, IGFBP3, IKBKG, IL12A, IL12B, IL2, ILF3, IPMK, IPO13,
IPO7, IQGAP1, IRF5, ITPKB, IWS1, JUN, KAT2B, KCNJ2, KCNJ5, KCNK9, KEAP1, KHDRBS1, KITLG, KLF5, KLF6, KLRK1, KPNA2, KRIT1, L1CAM, LEPR, LMAN1, LMAN1L, LMAN2L, LMBRD1, LUZP4,
LYN, MAP2K1, MAP2K2, MAP3K1, MAPK1, MAPK3, MAPKAPK2, MAPKAPK3, MARK2, MARK3, MAT1A, MATR3, MCFD2, MCM3AP, MDM2, MIR30A, MIR33A, MIR33B, MLLT3, MLLT6, MLXIPL, MRTFA, MSH5, MTOR, MYC,
MYO1C, MYO5B, NANOG, NEAT1, NEWENTRY, NFE2L1, NFE2L2, NFKBIA, NFX1, NMD3, NOS2, NPC1, NPM1, NR1H3, NR1H4, NR3C1, NR4A2, NUCB1, NUCLEOLIN, NUP107, NUP214, NUP42, NUP88, NUP98, NUTF2,
NXF1, OGT, OPRK1, PABPC1, PABPC4, PALB2, PCID2, PCNA, PDPK1, PEA15, PEX7, PHB1, PIAS4, PICALM, PIK3CB, PIK3R2, PLEKHA8, PMEL, PNN, PORCN, PPARD, PPARG, PPIA, PPP1R15A, PPP2R5A,
PRKAB1, PRKCA, PRKCD, PRKCE, PRKD1, PRKDC, PRMT6, PSME3, PTBP1, PTEN, PTGIR, PTK2, PTPN13, PTPN6, RAB1A, RABAC1, RAE1, RAN, RANBP2, RANBP3, RASSF5, RB1, RBM15B, RBMY1A1, RBX1,
RECQL4, RELA, RFX5, RFXAP, RGR, RIPK3, RNF123, RO60, ROCK1, ROR2, RPA2, RPS6KA1, RPS6KA2, S100A13, SAR1A, SCNN1A, SCYL1, SEC13, SEC23A, SEC23IP, SEC24A, SEC24B, SEC24C, SEC24D, SEC31A,
SELENOS, SERPINA1, SERTAD2, SETD2, SGCB, SGCD, SGK1, SGO1, SHC4, SIK2, SIK3, SIRT2, SIRT6, SLBP, SLC10A1, SLC16A1, SLC25A20, SLC28A3, SLC2A1, SLC40A1, SLC46A1, SLC9A1, SMAD1, SMAD2, SMAD3,
SMAD4, SMAD7, SMARCB1, SMC1A, SMURF1, SNUPN, SORT1, SOX10, SPAST, SPHK1, SPHK2, SREBF2, SRF, SRRM1, SSB, STAG1, STAG2, STAT1, STAT3, STAU2, STEAP3, STK11, SUPT5H, SYNCRIP, TASP1,
TERF1, TERT, TET3, TGFB1, THOC1, THRA, TNF, TNPO2, TOB1, TOP2A, TOP2B, TP53, TPR, TPT1, TRADD, TRAF3, TSR1, U2AF2, UPF3A, UPF3B, USP16, VEGFA, VHL, WAPL, WEE1,
XIST, XPO1, XPO4, XPO5, XPO6, XPO7, YWHAQ, YWHAZ, ZBP1, ZIC3, ZNF467
